Transcription factor: NR1H3 (nuclear receptor subfamily 1 group H member 3)
Species: Homo sapiens
Database: ChEA3 tissue library, all tissues
Content: genes co-expressed with the factor in samples of this tissue

Co-expressed genes (300):
CTSZ, SLC15A3, ACP5, CTSB, LILRB4, GM2A, CD68, PLA2G7, MMP9, IFI30, CAPG, C1QA, CTSL, ACP2, SLAMF8, FTL, CTSD, CYP27A1, RAB7B, FPR3, TM4SF19, MMP19, C1QC, CCR5, FCGRT,
GRN, NPC2, LGMN, RAB20, CD163, CMKLR1, PSAP, PKD2L1, CREG1, LHFPL2, CD14, EMILIN2, SPHK1, TREM2, TYMP, PLAUR, SQOR, VSIG4, MSR1, MAN2B1, MSC, KCNJ5-AS1, NPL, RNASE1, NINJ1,
PLEKHO2, AMPD3, MGAT1, CD84, GPR84, SLC49A3, PLD3, LAMP1, TM4SF19-DYNLT2B, STAB1, APOE, ICAM1, CCL2, SIGLEC1, CEBPB, CXCL16, SRC, DCSTAMP, PILRA, CCRL2, FUCA1, CHIT1, METRNL, FAM20C, HEXB,
MARCO, C3AR1, LGALS9, FTH1, TOM1, LILRB5, TMEM51, SLC2A6, CLEC5A, FOLR2, KCNN4, CCR1, FLVCR2, TYROBP, NFKBIE, MS4A4A, CTSH, HMOX1, TNIP1, TNS3, ADAP2, KCNK13, SIRPA, CTD-2192J16.22, OCSTAMP,
CSF1R, IL1RN, SLC43A2, ABCD1, CYP27B1, TPRA1, FCER1G, SEMA6B, DRAM1, SLC37A2, GPNMB, LACTB, APOC1, PI4K2A, IFNGR2, OSCAR, SLCO2B1, RELB, SIGLEC9, CD40, ENG, RASSF4, TNFRSF1B, BCL3, PLEKHO1,
HSD3B7, CD4, FBP1, ADAMDEC1, SLC26A11, OSGIN1, CYP1B1, ABHD12, KIAA0930, CYBB, P2RY6, VAC14, ARHGAP31, GPX1, CXCL3, IER3, FERMT3, ZMYND15, CSTB, GNS, MREG, TRPV2, AIF1, VMO1, HK3,
EPOP, COXFA4L3, OLFML2B, KMO, TFEC, UNC93B1, CYBA, EHD1, PFKFB3, SLC7A7, RP11-295K3.1, GAA, SLAMF7, IRF5, TMBIM1, TCIRG1, TSPAN4, SLC43A3, LAPTM5, PPIF, LY96, LILRB2, LACC1, C1QB, LILRB1,
MS4A7, BCAP31, FNIP2, GRINA, C5AR1, CHMP4B, PLEKHM2, SDS, ASAH1, CD274, TNFRSF14, PIK3R5, MAFB, CD86, PIM3, ADORA2A, TRPM2, NIPAL4, CLDN23, PLXND1, LAP3, TNFSF13, CCL7, TBC1D2, PRSS36,
HLA-DRB1, DPP7, ADA2, CSF1, SPI1, NFKB2, ACSL1, GLA, MT1H, MERTK, PIK3AP1, SLC8B1, STX4, RILP, OGFR, ADRA2B, GPR137B, ZC3H12A, CST3, PLTP, ANPEP, MOB3C, CTSA, MGLL, TNFAIP2,
HNMT, HEXA, TCN2, ARHGEF10L, CD63, CEBPA, CHST11, GSTO1, LIPA, NUCB1, DTX2, TICAM1, ATF3, SLC39A8, NAGLU, SPSB1, HCK, VAV1, RGCC, BRI3, SDC2, MYO9B, SNX10, TRIP10, AIFM2,
TSPO, TBXAS1, GPR68, INSIG1, TSPAN33, G0S2, GSN, TDP2, LAIR1, PGD, MT1G, LGALS3, M6PR, TNFSF12-TNFSF13, CLCN7, PDXK, RAPGEF1, ATP6V1B2, XXBAC-BPG116M5.17, LPL, PARP12, MAPKAPK2, TPP1, SLC36A1, CH507-9B2.1,
SLC28A3, GRAMD1A, SRXN1, CAMK1, ATP6AP1, MRC1, MAPK13, GNA15, DHX58, NECTIN2, TRAF1, TWF2, FUOM, TLR2, RASL11A, CD163L1, AGPAT2, ATP6V0D2, AMDHD2, UBTD1, RNF19B, ATF5, SLC29A3, SCPEP1, CYFIP1
